# cellular response to vitamin K

Organism: Bos taurus
Source: Gene Ontology annotations
Aspect: biological process
Evidence codes: IEA electronic annotation

Any process that results in a change in state or activity of a cell (in terms of movement, secretion, enzyme production, gene expression, etc.) as a result of a vitamin K stimulus.

Genes annotated directly (1):
- POSTN (periostin): involved in, IEA

Identifier: GO:0071307
Parent terms: is a response to vitamin K; is a cellular response to vitamin; is a cellular response to ketone
